# Griscelli syndrome type 2

Organism: Homo sapiens
Source: Rat Genome Database disease ontology annotations
Evidence codes: EXP inferred from experiment; IAGP association of genotype and phenotype

A Griscelli syndrome characterized by silvery gray sheen of the hair, hypopigmentation of the skin and immunodeficiency with or without neurologic impairment that has material basis in mutation in the RAB27A gene on chromosome 15q21.3.

Genes annotated directly (1):
- RAB27A (RAB27A, member RAS oncogene family): EXP from CTD; IAGP from ClinVar; IAGP from OMIM; 10 more

Identifier: DOID:0060833
Synonyms: Griscelli-Prunieras syndrome type 2; Griscelli-Pruniéras syndrome type 2; Griscelli syndrome with hemophagocytic syndrome; GS2; hypopigmentation-immunodeficiency with or without neurologic impairment syndrome; PAID syndrome
Parent terms: is a Griscelli syndrome
